# GOBP_RAB_PROTEIN_SIGNAL_TRANSDUCTION

Organism: Homo sapiens
Source: MSigDB 2026.2.Hs, GO biological process

Rab protein signal transduction

Members (24):
- RAB30 (RAB30, member RAS oncogene family)
- RAB15 (RAB15, member RAS oncogene family)
- GDI1 (GDP dissociation inhibitor 1)
- DENND1A (DENN domain containing 1A)
- RAB33A (RAB33A, member RAS oncogene family)
- RAB35 (RAB35, member RAS oncogene family)
- RAB33B (RAB33B, member RAS oncogene family)
- MICALL2 (MICAL like 2)
- RAB39B (RAB39B, member RAS oncogene family)
- RAB39A (RAB39A, member RAS oncogene family)
- RAB12 (RAB12, member RAS oncogene family)
- EXPH5 (exophilin 5)
- RAB21 (RAB21, member RAS oncogene family)
- DENND3 (DENN domain containing 3)
- MADD (MAP kinase activating death domain)
- RAB9A (RAB9A, member RAS oncogene family)
- RAB4B (RAB4B, member RAS oncogene family)
- RAB3GAP1 (RAB3 GTPase activating protein catalytic subunit 1)
- DENND4C (DENN domain containing 4C)
- DENND4A (DENN domain containing 4A)
- DENND4B (DENN domain containing 4B)
- RAB4A (RAB4A, member RAS oncogene family)
- SGSM3 (small G protein signaling modulator 3)
- RAB9B (RAB9B, member RAS oncogene family)

Exact source: GO:0032482
